ZNF714 (zinc finger protein 714)
Homo sapiens, ChEA3 tissue library, circulatory

Content: genes co-expressed with the factor in samples of this tissue

Co-expressed genes (300):
MMS22L, ZNF431, SFXN2, PDE6A, FAM221A, RP11-307A17.2, SLC35E3, TMEM236, KIR3DX1, L2HGDH, ADCY2, C15orf40, SAG, CATSPER2, ZNF891, ZNF708, ZNF562, ZNF440, ZNF8, GLB1L3, MRE11, MRPL42, ZNF383, ZNF587, DMAC2L,
ZNF566, METTL21A, AGO3, INO80D, PDE12, ZNF347, C5AR2, SLC27A5, RPS6KA5, MCF2L2, ZNF100, ATXN3, PIAS2, MDM4, SUZ12P1, POLR2J3, XRCC2, CYB5R5, UGT1A1, ASPA, ZNF527, PTBP2, GADL1, HLA-DQA1, CLMN,
INTS6, ZNF101, C2orf81, CCDC30, RP11-226E21.4, SPDYE16, ZNF765, AP4S1, SLC35A3, ZNF665, CTD-2311M21.2, SLC25A16, FAM227A, LCN15, NIBAN3, PCDHA4, NPFFR1, SLC14A2, ZNF506, UBE3D, CFAP92, ZNF445, CHRNA7, SLC71A3P, LYRM7,
DLEU1, ZNF774, C4orf36, NANOG, ZBTB20, ZNF611, RBM12B, SH2D3A, CTCFL, HAPSTR1, ODF2L, TYW5, SMAD2, ACSBG1, LRRTM2, ASB3, HCAR1, RPP14, OPRM1, OTULIN, ARIH1, ZNF788P, DGKH, PLXDC1, TOGARAM2,
SERPINA10, SPDYE5, RP11-648O15.1, SACK1F, ZNF273, EXOSC6, ANKRD20A19P, POU5F2, TAS2R64P, SCAND2P, OLA1P3, GPR83, KLRD1, SEC14L6, CCDC125, TCEANC2, ZNF529, C4BPB, ALG10B, POU2F1, CD38, CA5B, ZNF382, KRABD5, ZNF493,
ZNF826P, TRMT9B, ZNF680, CTD-2554C21.2, RP11-9J18.1, MTO1, CSMD3, PFN1P2, ZNF674, GTF2IP7, CYP4F8, ZNF556, RAB3IP, ZC3H11D, METTL8, TAS2R30, WFDC1, HACE1, ZBTB25, TIMM23B, KIAA1958, CHRM5, HELB, POC1B, TVP23A,
ETNK1, HYCC2, RP11-381O7.3, GJC1, ZNF200, CEP57L1, PDS5B, SCLT1, KCNB1, ARMC8, KLHL33, LCLAT1, ACSM2B, RGMA, ZNF793, ZNF546, ZNF37BP, ARL17B, BMS1P1, RC3H1, NAPG, C2CD3, OPRD1, DCAF16, RP11-169L17.3,
AC073333.1, SLC4A5, RP11-646I6.3, CTC-281F24.3, OCLN, PHC3, RP11-484L7.2, USF3, XKR4, RP11-455G16.1, LHFPL5, PRRG4, CFAP221, MGAT4C, CDKL5, ZDHHC15, MPV17L, AL023806.1, GPLD1, MTRFR, YIPF4, LRRC74B, RASEF, HINFP, KCNV1,
GYG2P1, ABHD12B, SPATA6L, LCOR, RP11-153M7.3, ATAD5, STARD9, NHLRC2, VASH2, FTO, ZNF385D, SPRYD4, NEGR1, RP11-386I23.1, FAM47E, ZNF713, RP5-1000K24.2, SYT15, GALR1, EYS, FAM241A, GPR85, MPHOSPH9, OPHN1, RAD51D,
CTDSPL2, DENND6A, ZNF37A, ZNF660, AKR1B15, CRLF3, MED28, IYD, GPR155, GREB1, FAR2P2, SPIB, SLC30A2, USP8, GARNL3, EPPIN, HOOK3, RO60, PHIP, TNRC6B, FGF13, FRRS1L, SPN, CFL1P1, RP11-15J10.8,
STXBP4, KCNA7, WHAMMP3, NPIPB4, ZNF850, RP11-74M13.4, IGFL4, USP49, KCNJ13, RAB21, SPDYE1, ZNF675, PUS7L, ADGRF1, ZNF154, RP11-308D16.2, ZNF791, PAPOLG, PGBD4, TRAPPC3L, GOLGA2P5, N4BP2L2, FAM106A, TMEM168, DDHD1,
MAPKAPK5, ZNF43, KIAA0825, SHPRH, ZNF814, SFT2D2, NFAT5, DELEC1, UBN2, UNC80, KANSL1L, B4GALNT2, ARID2, CA5A, SREK1, BDH1, APOL4, ANXA13, AC008072.1, RP5-1063M23.3, AC156455.2, KLF8, C12orf76, RP11-453N18.1, PCDH15
